GAB3 (Homo sapiens): relations recorded in curated interaction databases

GAB3 interacts with ABL1 (BioGRID) [PMID 18235045]; CSF1 (HPRD) [PMID 11739737]; FYN (BioGRID/HPRD) [PMID 11739737]; GRAP2 (HPRD) [PMID 11997510]; GRB2 (BioGRID/HPRD) [PMID 11739737]; LCP2 (IntAct) [PMID 12773374]; LYN (BioGRID/HPRD) [PMID 11739737, 18235045]; MIPEP (BioGRID) [PMID 33961781]; PIK3R1 (HPRD) [PMID 11739737]; PTPN11 (BioGRID/HPRD) [PMID 11739737]; SRC (BioGRID/HPRD) [PMID 11739737].